# PMC11050151__F2

Organism: Homo sapiens
Source: Harmonizome dataset PFOCR Pathway Figure Associations 2024
Set type: pathway
Association: protein-pathway associations extracted from figures in published literature
Measurement: association by literature curation

Representative scheme of the 15 genes shared by the selected pathways using pathway enrichment analysis (Pathway Figure Optical Character Recognition, )

Genes (8):
- FOS (Fos proto-oncogene, AP-1 transcription factor subunit)
- ITPR3 (inositol 1,4,5-trisphosphate receptor type 3)
- NFATC2 (nuclear factor of activated T cells 2)
- PIK3CG (phosphatidylinositol-4,5-bisphosphate 3-kinase catalytic subunit gamma)
- PIK3R2 (phosphoinositide-3-kinase regulatory subunit 2)
- PTGS2 (prostaglandin-endoperoxide synthase 2)
- PTPRC (protein tyrosine phosphatase receptor type C)
- RAC2 (Rac family small GTPase 2)

Study: PMC11050151
Link: https://pfocr.wikipathways.org/figures/PMC11050151__F2.html
